Organism: Homo sapiens
Source: miEAA, NPInter mature

microRNAs (2):
- hsa-miR-1252-5p
- hsa-miR-1271-3p

microRNA set: hsa circ 0008717
